Organism: Homo sapiens
Source: Harmonizome dataset CCLE Cell Line Gene CNV Profiles (part 1 of 2)
Set type: cell line
Association: gene-cell line associations by copy number variation of gene across cell lines
Measurement: copy number variation by microarray

High copy number (1752):
DLEC1, SBSPON, ZFHX4, CDH23, PLCD1, ZFHX4-AS1, VILL, FOXP2, ACAA1, KRTAP4-9, TERF1, MYD88, SNTB1, SLC22A13, LOC100130301, HNF4G, SLC22A14, MIR26A1, PEX2, TNIK, OXSR1, DCAF4L2, MMP16, FLJ39080, MIR2052,
MTBP, HCRT, GHDC, KCNH4, HSPB9, KAT2A, RAB5C, DHX58, STAT5B, JPH1, NECAB1, CAVIN1, STAT3, STAT5A, PODXL, EIF4A3, MIR4739, GAA, ENPP7, CBX4, CARD14, CBX8, CBX2, LINC00536, CPNE3,
CNGB3, OSGIN2, CALB1, DECR1, NBN, RIPK2, MIR2053, CPA1, MIR335, MEST, CEP41, MESTIT1, KLF14, CPA2, SSMEM1, CPA4, CPA5, TSGA13, COPG2, MIR29A, MIR29B1, KLHDC10, DCLK3, TMEM209, EPM2AIP1,
LINC-PINT, RNA5SP244, MIR183, MIR182, MIR96, SMKR1, UBE2H, MKLN1, NRF1, LRRFIP2, TRPS1, MLH1, TRANK1, NCOA2, NKIRAS2, DNAJC7, CNP, ZNF385C, HYAL6P, HYAL4, WASL, VWDE, HAS2-AS1, HAS2, NDUFA5,
IQUB, LMOD2, TAS2R16, ASB15, POT1, RNF148, RNF133, LOC154872, GPR37, SLC13A1, STMN2, HEY1, MRPS28, TMEM229A, SPAM1, MIR4661, SLC26A7, LRRC69, EIF3H, STAC2, ARL5C, PLXDC1, ZNF704, ZBTB10, KCNB2,
MMP9, SLC35H1, CDH22, ZNF334, ZNF663P, OCSTAMP, ELMO2, MKRN7P, SLC13A3, SLC2A10, TP53RK, CD40, ENPP2, MAL2, COLEC10, CCN3, STAU2-AS1, RPL7, RDH10, STAU2, TPD52, MIR5708, SLC12A5, DERL1, SACK1A-AS1,
TBC1D31, ZHX2, ANXA13, KLHL38, NTAQ1, FBXO32, CACNB1, RPL19, XKR9, LOC286190, TRAM1, LACTB2, LOC392232, TLDC2, SAMHD1, KRTAP4-7, KRTAP2-1, KRTAP2-4, KRTAP2-2, KRTAP2-3, KRTAP1-1, KRTAP1-3, KRTAP1-5, KRTAP3-2, KRTAP3-3,
KRT40, KRTAP3-1, KRT39, KRT23, KRTAP4-8, KRTAP4-11, KRTAP4-12, KRTAP9-1, KRTAP4-1, KRTAP4-3, KRTAP4-2, KRTAP4-5, KRTAP4-4, KRTAP4-6, ENGASE, PKIA, ZC2HC1A, IL7, SNORA6, SNORA62, RPSA, CSRNP1, WDR48, MOBP, SLC25A38,
XIRP1, GORASP1, TTC21A, CX3CR1, CCR8, ACVR2B-AS1, ACVR2B, XYLB, EXOG, SCN10A, SCN11A, SCN5A, MIR3616, MIR3666, MRPL13, DEPTOR, ZNF335, MIR5681A, MIR5681B, GDAP1, MSC, PIP4P2, C8orf88, GARIN1A, LINC01000,
KCP, LOC100130705, ATP6V1F, CALU, OPN1SW, CCDC136, IRF5, FLNC, GARIN1B, GCC1, FSCN3, PAX4, ARF5, MIR129-1, LEP, ZNF800, MIR592, MIR593, IMPDH1, PRRT4, HILPDA, METTL2B, LRRC4, SND1-IT1, WWP1,
RMDN1, MROH8, TNFRSF11B, FEZF1, FEZF1-AS1, PTPRZ1, AASS, MED30, SAMD12-AS1, KPNA2, LINC00674, LOC440461, AMZ2, ATP6V0D2, SLC7A13, SAMD12, CCDC40, SLC30A8, SNORD12C, SNORD12B, ZFAS1, SNORD12, DDX27, ZNFX1, STAU1,
CNBD1, SACK1A, MIR4663, C8orf76, ZHX1, ATAD2, ZHX1-C8orf76, NCOA5, KRT33B, KRTAP17-1, KRTAP16-1, KRT34, KRT33A, CSMD3, ZWINT, PI15, CRISPLD1, AADACL2, AADACP1, PTGIS, EXT1, LOC100132891, TRPA1, TMEM64, KRT20,
P2RY12, MIR5186, IGSF10, USP36, CEP295NL, LGALS3BP, TIMP2, MDFIC, KRTAP9-3, KRTAP9-8, DSN1, SPATA2, MTCL2, RNF114, TRERNA1, SLC9A8, KRTAP9-9, KRTAP9-4, KRTAP9-2, L3MBTL1, SGK2, IFT52, SRSF6, GTSF1L, MYBL2,
CADPS2, LY96, TMEM70, ELOC, UBE2W, TBC1D16, SRC, RBM28, MGC27345, SH3GL1P2, RAB5IF, SLA2, TGIF2-RAB5IF, TGIF2, MYL9, C17orf58, BPTF, DSCC1, TAF2, NDRG3, TOX2, ZC3HC1, ODAD4, KRT32, KRT35,
KRT38, LOC100505782, KRT14, KRT19, KRT15, KRT13, KRT9, KRT36, KRT31, KRT37, LINC00974, WNT16, CPED1, ING3, SACK1D, DHX35, PPP1R16B, TSPAN12, FAM3C, CYTH1, TMEM74, GPR65, HISLA, SPATA7, MIR4790,
KCNK10, OTUD6B, ARL8B, EDEM1, RBL1, EGOT, BHLHE40-AS1, BHLHE40, SUMF1, FLRT2, ADAMTSL3, B4GALT5, GALC, PEDS1-UBE2V1, PEDS1, UBE2V1, GJD3, FOXN3-AS2, FOXN3-AS1, SUCNR1, AADAC, KCNB1, MTSS1, NDUFB9, TATDN1,
AAR2, EPB41L1, NORAD, TRIP11, CATSPERB, TC2N, LINC00489, LOC100287792, NNAT, BLCAP, FBLN5, TNS4, MED12L, SLC32A1, ACTR5, EFCAB11, C1QTNF1-AS1, C1QTNF1, CANT1, FOXN3, DNAJC12, HAND1, SAP30L, MIR3141, TTC8,
COL14A1, TOP2A, MANBAL, GHRH, RPN2, IGFBP4, GNAS, KIR2DL1, TBC1D29P, SND1, LRRC37BP1, EIF1, KRT17, KRT42P, KRT16, KLHL10, ACLY, KLHL11, TDP1, LINC01148, ZC3H14, FBXL20, MED1, ITPR1, ORMDL3,
GSDMB, NEUROG3, MC3R, VSTM2L, TTI1, RPRD1B, AURKA, CASS4, TGM2, CSTF1, BPI, GCNT7, RTF2, FAM209B, FAM209A, LBP, KIAA1755, FAM241B, CD74, NDST1, ADIG, ARHGAP40, RBM22, SYNPO, DCTN4,
CORO6, TCOF1, MIR3714, TFAP2C, PLCL2, CTNNBL1, SCAND1, CNBD2, CEBPB, KCND2, APCDD1L, APCDD1L-DT, RAB22A, VAPB, PPP4R3A, NMNAT3, KRT10, KRT12, KRT10-AS1, RBP1, RBP2, GPR68, CCDC88C, RPS6KA5, LARP1,
DGLUCY, SNORA11B, SLC25A36, TSPAN15, DLGAP4, FAM114A2, MFAP3, SNAI1, CNOT8, GEMIN5, SAP30L-AS1, MIR4325, EML5, EIF4EBP2, LRRC20, NODAL, PCDH11X, PALD1, MSL1, GRM8, MIR296, MIR298, GNAS-AS1, NPEPL1, STX16-NPEPL1,
STX16, CYTOR, SNORA71C, SNORA71B, SNORA71A, SNORA71E, SNORA60, SNHG17, SNHG11, SNORA71D, LOC400927, SPOCK2, ANAPC16, DNAJB12, RARA, CDC6, PSMC1, NRDE2, NPFFR1, GAST, HAP1, LINC00642, FKBP10, JUP, P3H4,
NT5C3B, KCNK13, PSAP, VSIR, CHST3, C10orf105, PTPN21, ARMH4, CBLN4, MTRNR2L5, TRIM42, FAM157A, SUMO1P1, MIR4756, MIMS2, RPS14, FAM13C, PHYHIPL, TP53I13, ANKRD13B, GIT1, ABHD15, NSRP1, EFCAB5, MIR423,
MIR3184, SLC6A4, BLMH, ZPBP2, NMUR2, ANKRD7, LSM8, CDX1, SLC6A7, MRPS22, COPB2, ARSI, CAMK2A, IL17B, PTGER2, MTRNR2L3, SPO11, LINC01270, RALGAPB, CCR7, KRT24, KRT222, KRT28, KRT27, KRT26,
KRT25, FAXDC2, SMARCE1, SPSB4, SSH2, TFEC, PPP4R1L, SLC35F4, SAR1A, TYSND1, AIFM2, CASC3, RAPGEFL1, WIPF2, NR1D1, PFDN4, CYP24A1, PMEPA1, MIR4532, ZBP1, PCK1, CTCFL, CIMIP1, GOSR1, CPD,
TMIGD1, PTPN1, IL1RAPL2, MIR4676, ASCC1, DDIT4, PLA2G12B, OIT3, MICU1, DNAJC9-AS1, ANXA7, CFAP70, MRPS16, ECD, NUDT13, MSS51, DNAJC9, FAM149B1, PPP3CB, PPA1, AP3M1, LRMDA, PTGDR, DOK5, CTDSPL,
CDK12, LOC100131496, SNORD4B, SNORD4A, TLCD1, SNORD42B, SNORD42A, RPL23A, RAB34, PDGFRB, CSF1R, PROCA1, MACROH2A2, ZNF217, TP63, MYOZ3, TXNDC16, KIF4B, GPR137C, GRPEL2, PCYOX1L, MIR4732, MIR451B, MIR451A, MIR144,
DHRS13, FLOT2, GRIA1, ERAL1, CSE1L, P4HA1, ADRB2, HMGXB3, TIGD6, SLC26A2, PPARGC1B, NID2, RBM38, RAE1, FAM222B, TES, ARHGEF37, BMP7, GALNT10, ADNP, DPM1, KCNG1, MOCS3, CRYBA1, PHF20,
CALM1, ZSWIM8-AS1, POFUT4, SEC24C, CHCHD1, USP54, NDST2, GLUD1P3, ZSWIM8, BMS1P4, CARMN, MIR143, MIR145, CSNK1A1, SMIM3, AGAP5, MYOZ1, SYNPO2L, UBE2D3, CISD2, PLAU, C10orf55, VCL, BCAS4, HTR4,
ZNF503-AS2, ZNF503, ZNF503-AS1, SFTPA2, MIR645, EIF6, SACK1C, MMP24, HMGB3P1, TP53INP2, NCOA6, ACSS2, MYH7B, MIR499A, MIR499B, GSS, NEUROD2, PROCR, EDEM2, RIPOR3, EMCN, DDIT4L, H2AZ1, LOC256880, NEK8,
TRAF4, SDF2, SUPT6H, MCU, PPP1R1B, PARD6B, AFAP1L1, MRPL22, SEZ6, PHF12, TSHZ2, TMEM97, IFT20, SEBOX, MIR4723, VTN, VMA12, SH3TC2, ABLIM3, LINC00494, MYO18A, RTRAF, MAP1LC3A, MIR644A, DYNLRB1,
PIPOX, FBXO38, SARM1, FAM91A1, SLC36A1, SLC36A2, ZNF300, FAT2, SLC36A3, EYA2, MIR4523, NUFIP2, ASZ1, WNT2, ST7-AS2, ST7-OT3, CTTNBP2, CAMK2G, SLC9B1, SLC9B2, CAV2, BDH2, CAV1, NFKB1, CFTR,
COMTD1, VDAC2, UTP23, AARD, RAD21, RAD21-AS1, MIR3610, NCOA3, KIR3DL1, RNF139, TYW2, TTC7B, GDF5, UQCC1, CEP250, KCNMA1, PIGU, CLSTN2, GGT7, ZMYND8, CENPE, TRMT10A, DNAJB14, MTTP, DAPP1,
LAMTOR3, PPP3CA-DT, NFATC2, MIR3194, BLTP2, SLC13A2, SPAG5-AS1, SPAG5, RSKR, ALDOC, TAOK1, PREX1, TNFAIP1, POLDIP2, ATP9A, SALL4, C4orf17, ADH7, PPP3CA, PDE6A, ZCCHC24, PPIF, ZMIZ1-AS1, SLC46A1, TRPC4AP,
GPX3, ZNF300P1, CCDC69, GM2A, THRA, ANXA6, SPARC, ST7-AS1, ST7-OT4, ST7, KCNJ2-AS1, KCNJ2, FER1L6-AS1, CAPZA2, MANBA, DUSP13B, DUSP29, SAMD8, KAT6B, GIMD1, AIMP1, PPA2, ARHGEF38-IT1, LINC00856, LINC01216,
C20orf173, RPS24, POLR3A, DLG5-AS1, DLG5, DKK2, FER1L6, TMEM65, ZFP64, FOXN1, PIGS, UNC119, ZMIZ1, SULF2, ARFGEF2, ITCH, TCAP, PNMT, STARD3, ADH6, PCNAP1, ADH1B, ADH1A, ADH1C, MYOZ2,
TNIP1, GRM7, ADH5, SLC39A8, TBCK, EBF1, G3BP1, PVT1, MED24, CSF3, GLRA1, PRKAR1A, MIR635, WIPI1, SLC16A6, ARSG, MGAT5B, ATOX1, KCNJ16, MAP2K6, MIR548F3, MIR4524B, MIR4524A, ABCA6, GSTCD,
TET2, ARHGEF38, ADK, INTS12, MIR1973, PAPSS1, LINC00964, ZNF572, SQLE, FAM238C, TRAM1L1, SMARCAD1, HPGDS, ABCA10, ADAMTS3, ADH4, ARLN, USP53, FABP2, MIR1204, LINC01061, PDHA2, METAP1, EIF4E, MIR3684,
NPNT, ARSJ, LOC100507053, MET, NOL11, SNORA38B, ABCA9, ABCA8, ATOH1, SGMS2, RAP1GDS1, PITX2, ENPEP, LINC00691, NEUROG2, MIR1243, MIR302D, MIR302A, MIR302B, MIR302C, MIR367, ZGRF1, LARP7, PDLIM5, METTL14,
SEC24B-AS1, ABCA5, PGAP3, STPG2, SNHG8, SNORA24, BEND3P3, EIF5AL1, LOC645513, TMEM207, CLDN16, ELOVL6, UBE2E2, SGO1, RAB5A, EFHB, PP2D1, IRGM, SGO1-AS1, PSMD3, GSDMA, LRRC3C, SYNPO2, CFI, PLA2G12A,
CASP6, MCUB, NR1D2, GAR1, RRH, LRIT3, EGF, CLDN1, CEP170P1, HADH, CYP2U1, LEF1-AS1, UGT8, MIR577, NDST4, CTNNA3, NKIRAS1, RPL15, UBE2E1, TIFA, AP1AR, ALPK1, PRSS12, SEC24B, SEC24D,
THRB-AS1, GNG2, MIR4792, KAT2B, BANK1, PITPNC1, VENTXP7, PDE5A, THRB, TRIB1, IL1RAP, RPL34, ETNPPL, OSTC, MIR548G, TSPAN5, LEF1, IKZF3, KIR2DL4, MIEN1, MIR4728, MIR1207, GRB7, P3H2, NSMCE2,
NDST3, COL25A1, BMPR1B, WASHC5, FAM47C, DYNLT3, XK, CYBB, DUSP21, CAMK2D, LINC01281, FAM241A, RPL34-DT, DYDC2, DYDC1, MAT1A, MIR1206, FAM47A, MIR4791, ANK2, PRXL2A, ERBB2, MIR944, MAGEB16, TMEM47,
DIPK2B, OTC, KCNH8, CPA6, CASC8, MIR1205, RBFOX3, FAM47B, CFAP47, ZNF385D, LOC642361, SRPX, FUNDC1, MAOB, NDP, KRABD4, GPR82, GPR34, RPGR, MID1IP1, UNC5C, PPP1R2C, MAOA, SBDS, TMEM248,
KLHDC1, NYX, KLHDC2, NEMF, SFTPA1, PMS2P5, STAG3L2, LINC00857, GTF2IRD2, POU5F1B, NCF1, COL13A1, ASL, LOC493754, GUSB, VKORC1L1, GTF2IRD1P1, H2AP, SPDYE7P, RABGEF1, LINC01005, LANCL3, LOC100132831, LINC00174, SNORA22,
CCT6A2P, YWHAEP1, ZNF680, ZNF107, LOC641746, SLC29A3, CRCP, TMEM254-AS1, TMEM254, DDX3X, ANXA11, USP9X, CASK, STAG3L4, SCP2D1-AS1, SCP2D1, LOC100270804, LINC00652, PMS2P4, RIN2, NAA20, NSUN5P2, INTS4P2, NUDT11, MAGED1,
SYP, SLC38A5, GPKOW, PRAF2, WDR45, FTSJ1, PLP2, PRICKLE3, TFE3, CCDC120, GRIPAP1, KCND1, OTUD5, PORCN, CASTOR2, POM121, KCTD7, NCF1C, GTF2IRD2B, RCC1L, METTL27, LIMK1, CLDN4, CLDN3, ABHD11,
BICDL3P, MIR4284, LOC441242, ELN, TMEM270, VPS37D, EIF4H, MLXIPL, TBL2, BCL7B, MIR590, FZD9, BAZ1B, LAT2, RFC2, ZNF727, GTF2I, ZNF138, EFHC2, ZNF674-AS1, CHST7, ZNF117, MPC1L, MED14, ATP6AP2,
CXorf38, LOC100287704, BCOR, ZNF273, ERV3-1, UXT, UXT-AS1, CXXC1P1, ZNF679, CCL26, RALYL, RHBDD2, MIR4651, LOC100130264, SNORA14A, CCT6A3P, CCL24, MIR3914-1, MIR3914-2, TMEM120A, POR, MDH2, DZANK1, LINC00851, MIR3192,
POLR3F, RBBP9, SEC23B, SMIM26, MBL1P, SFTPD, LOC100288974, STYXL1, DTD1, STAG3L3, NCF1B, GALNT17, OVOL2, FDPSP2, PLAC9, KAT14, MGME1, PET117, SNORD17, SNX5, FKBP6, CRNKL1, STAG3L1, TRIM74, TRIM73,
NUDT10, BMP15, XAGE5, GSPT2, STX1A, DNAJC30, NSUN5P1, GAGE5, GAGE4, GAGE13, GAGE8, PAGE1, FOXP3, PPP1R3F, GAGE7, DGKK, GAGE12I, GAGE12J, GAGE12F, PQBP1, GAGE2D, TIMM17B, ERAS, GAGE2E, GAGE2A,
GAGE2B, GAGE2C, PIM2, SLC35A2, PCSK1N, MAGIX, GAGE12C, EBP, GAGE1, GAGE6, WDR13, GLOD5, TBC1D25, WAS, GAGE12H, GAGE12B, GAGE12D, GAGE12E, GAGE12G, RBM3, SUV39H1, BUD23, DTX2, SPDYE5, POM121C,
CLIP2, ZNF735, ZNF92, ZNF736, LINC01545, PRRG1, RP2, ZNF674, SLC9A7, ZNF733P, CFP, ELK1, KDM6A, PCAT1, SLC24A3, SRRM3, NR0B1, HSPB1, BANF2, YWHAG, SSC4D, SIRPG, ZP3, SPANXN5, CCDC6,
LINC01553, HDAC6, SSX5, CCNB3, AKAP4, GATA1, CCDC22, LOC100289473, MALL, NPHP1, ZNF182, PMS2P3, TRIM50, GTF2IRD1, PDYN, SIRPA, GTF2IRD2P1, NSUN5, PTPRT, MRLN, SLC16A9, TPRG1-AS2, TPRG1, TIMP1, MIR4769,
ARAF, ZNF41, PPP4R3C, SBDSP1, SGPL1, PCBD1, UNC5B-AS1, UNC5B, GRID2, ZNF81, PRF1, MAGEB2, MAGEB3, MAGEB1, MAGEB4, BFSP1, STK35, XAGE3, CACNA1F, PAGE4, MTLN, SHROOM4, LOC100507334, XPC, LSM3,
LINC01433, PRNP, ADRA1D, CHCHD4, TMEM43, SLC4A11, ITPA, TGM6, SNORD119, SNRPB, KIZ, CPXM1, C20orf141, PCED1A, TMEM239, EBF4, TGM3, VPS16, POMZP3, RGN, ZNF157, SNORA11C, JADE3, SYN1, PTPRA,
VENTXP1, TBATA, PRNT, PRND, SNORD98, TASL, GK, TET1, RRBP1, DSTN, MIR502, MIR188, MIR501, MIR532, MIR362, MIR500A, MIR500B, MIR660, USP27X-DT, USP27X, LRRTM3, ZNF630, SMOX, MIR103B2, MIR103A2,
ZNF343, MIR1292, FLRT3, NOP56, SNORD86, SNORD57, SNORA51, SNORD110, SNORD56, IDH3B, SPEF1, CDC25B, CENPB, ADAM33, GFRA4, ATRN, MIR548F5, SIGLEC1, TRIM38, H1-1, NKX2-4, ENTPD6, LZTS3, DDRGK1, FASTKD5,
UBOX5-AS1, UBOX5, AVP, OXT, MRPS26, GNRH2, RBM10, NDUFB11, UBA1, INE1, USP11, SLC23A2, CDK16, TSPYL2, GPR173, RIBC1, HSD17B10, KDM5C, SMC1A, RASSF2, SSX3, SSX1, DCAF8L2, MAGEB10, TMC2,
AP5S1, SYNDIG1, DNAAF9, ANXA2P3, FGD5P1, DNA2, PCNA, PCNA-AS1, TMEM230, SLC25A16, LOC643406, LINC00658, LINC00654, TAB3, MGC2889, PLAAT1, ATP13A5, VSX1, ACSS1, LOC284798, H4C1, H3C1, SSX7, FLJ33581, SSX8P,
OTOR, LOC100130357, TBC1D7, MACROD2-AS1, CLCN5, MAVS, INSM1, HDAC11, SNRPB2, GGTLC1, ADISSP, HSPA12B, MAGEB18, MAGEB6, TPST1, KIFBP, DDX21, PCSK2, NKX2-2, PLAC8, COPS4, SST, XRN2, RTP2, NUP210,
DDX50, RALGAPA2, NDUFAF5, HAO1, TMX4, MIR221, MIR222, IQSEC2, WNT7A, DCAF8L1, ZNF133, RNF24, TPRXL, PANK2, CST7, APMAP, HERC4, SIRT1, PBLD, HNRNPH3, MIR4639, MYLIP, BTBD3, ATOH7, RUFY2,
COQ2, HPSE, CD83, MCUR1, NOL7, RANBP9, ADIPOQ-AS1, PROKR2, GPAT3, CCAR1, CALN1, BMP2, GFOD1, PYGB, H2AC2P, H2BC1, H2AC1, CST2, CST5, SLC17A4, SLC17A1, SLC17A2, ESF1, PAX1, KIF16B,
SEL1L2, BCL6, LOC100131635, MIRLET7F2, MIR98, TSPAN7, FBLN2, THAP9-AS1, STMND1, FGL2, RNF182, PHACTR1, LIN54, RTP1, JAG1, GPCPD1, ADIPOQ, CDS2, SEC31A, HELQ, MRPS18C, ABRAXAS1, SIRT5, FTHL17, HIVEP1,
SCD5, MIR575, LINC00575, KNG1, SNORD2, MIR3924, ISM1, ISM1-AS1, ANAPC1, NCOR1P1, RPL39L, SPTLC3, MASP1, STOX1, CHGB, LRRN4, TRMT6, FERMT1, CRLS1, MCM8, DEFB132, SRGN, IQSEC1, SLC17A3, GMPR,
LOC339593, CST9L, THAP9, CST1, CFAP61, MKKS, SNAP25, FAM133CP, LINC01432, ENOPH1, HNRNPDL, DEFB129, HNRNPD, ST6GAL1, OSBPL10-AS1, DTNBP1, SHLD1, C20orf202, TRIB3, SOX12, GMNN, EDN1, TMEM150C, TMEM74B, CCDC146,
SIRPD, C6orf62, LINC00620, ZCCHC3, BMP3, PRKG2, GSAP, LAMP5, TCF15, CSNK2A1, MYPN, SNORA81, SNORA4, SNORA63, MIR1248, SLC52A3, UBE2D1, TFAM, CISD1, IPMK, SRXN1, TAF9B, NKX6-1, CSTL1, MAK,
TASP1, TFAP2A, TFAP2A-AS1, TMEM14B, TMEM14C, MIR3654, GMNC, SYCP2L, TBC1D20, GCM2, FGF5, CST11, C6orf52, SLX4IP, LOC541473, MIR663A, MIR663AHG, DEFB128, VPS26A, DMP1, DSPP, MIR128-2, SCGN, FKBP1A, SDCBP2-AS1,
FKBP1A-SDCBP2, SDCBP2, SNPH, NSFL1C, ANKEF1, SNAP25-AS1, CST13P, PDCD6IP, SCARNA23, SIRPB2, RIPOR2, STAC, NRSN2, STT3B, PSMF1, ATXN1, KAAG1, TDP2, CST9, CST3, FAM9A, LOC100288814, RBCK1, DEFB126, DEFB127,
MYC, MRS2, APTR, TYW1B, CST4, ADTRP, FAM110A, PTPN12, RPS26P11, MIR5689, LINC00518, ANGPT4, LRRN3, RSBN1L, SUPV3L1, CYSLTR1, LPAR4, RTL3, ERVFRD-1, SMIM13, HK1, RFC4, EIF4A2, HKDC1, CDS1,
THBD, SSTR4

Low copy number (2122):
CIBAR1, CFAP418, PDP1, TSPYL5, CDH17, NT5DC2, RAD54B, PLEKHF2, MIR3150B, PTDSS1, LINC02906, GEM, MIR135A1, TMEM67, HHLA1, LOC285768, ESRP1, FLJ46284, STAB1, RBM12B-AS1, DCSTAMP, BCAS3, NDUFAF6, UQCRB, RBM12B,
ABRA, ACADS, SDC2, EMC2, TP53INP1, CIBAR1-DT, INTS8, OC90, BRCA1, MIR378D2, CCNE2, NISCH, LOC100500773, UQCC5, MTERF3, WFS1, NEK1, WDR82, HAVCR1P1, LRP12, GLYCTK, FSBP, LOC100288748, MIR3150A, SEMA3G,
MYO6, APOBEC3A, TNNC1, DPY19L4, MIR548AO, ZNF675, EIF3E, EFR3A, ZNF91, ZNF99, ZNF681, ZNF724, ZNF726, ZNF728, ZFPM2, HOXB-AS3, HOXB1, HOXB6, HOXB7, MIR10A, HOXB2, HOXB3, HOXB4, HOXB5, HOXB13,
PRAC2, PRAC1, MIR3185, HOXB8, MIR196A1, HOXB9, MRPL27, DLX3, ACSF2, RSAD1, CHAD, EME1, LRRC59, TMEM92, PDK2, CACNA1G-AS1, EPN3, MYCBPAP, DLX4, SAMD14, SPATA20, SGCA, H1-9P, PPP1R9B, COL1A1,
FAM117A, SLC35B1, TAC4, FLJ45513, KAT7, ZNF208, ZNF98, ZNF729, ZNF257, ZNF676, LOC284080, RUNX1T1, CALCOCO2, GIP, ATP5MC1, SNF8, UBE2Z, TRIQK, PHB1, MIR4472-2, HSPB8, HRK, MIR1178, PRKAB1, COX6A1,
PXN-AS1, RPLP0, BICDL1, TRIAP1, GATC, SRSF9, RAB35, PXN, PLA2G1B, MSI1, SIRT4, DYNLL1, NRAV, LOC641367, MIR1270, ZNF43, ZNF100, ZNF493, ZNF708, ZNF738, LINC00664, ZNF430, ZNF85, ZNF626, MIR4737,
ZNF714, ZNF431, ZNF429, HEATR6, LINC01298, ZNF737, IGF2BP1, PHOSPHO1, FLJ40194, GNGT2, ABI3, SVOP, DAO, CHCT1, APPBP2, CA4, SCARNA20, WFDC21P, USP32, LOC653653, ZNF826P, FICD, ISCU, SART3, CORO1C,
SELPLG, TMEM119, POP5, RNF10, DHX40, RNFT1, RPS6KB1, GOLGA2P9, TBX2, NACA2, TBX4, LINC02875, RSPO2, ZNF492, B4GALNT2, NDUFB7, CLEC17A, CBX1, MIR1203, SNX11, NFE2L1, MIR152, COPZ2, CDK5RAP3, PNPO

Gene list: SKBR3
Human breast adenocarcinoma cell line; established from a caucasian female 43 years old. Morphology: epithelial-like. (BRENDA Tissue and Enzyme Source Ontology, BTO_0002419)
